# ZNF423 (zinc finger protein 423)

Organism: Homo sapiens
Source: ChIP-Atlas target genes
Method: ChIP-seq peaks within 1 kb of the transcription start site, averaged over public experiments; at most 1,000 genes are listed

Genes ranked by mean peak score (1000):
MTFR1, PDE8A, UBFD1, EARS2, HSPA9, TPM1, VARS2, DST, BRWD1, OCLN, TMEM259, ABCB10, FABP6, SLC7A5, DYRK1B, ZNF529, ZNF382, USP32, HCFC2, GLT8D2, MYO18A, SDCCAG8, CEP170, CDKN2A, PIKFYVE,
LNPEP, MYO6, UBALD1, CLIC4, TBC1D22A, GPR160, KLHL32, KHDC1, PAQR3, ANKRD36C, CALCOCO2, CXCL3, CYREN, HERPUD1, CXCL2, NCOA4, STX8, CFAP52, TMEM263, IQGAP2, DPF1, MAP3K5, MTA3, MTRR, FASTKD3,
TCFL5, RAD52, PNRC1, RNF43, STMN1, NFATC4, TMEM129, TACC3, B4GALT3, ALDH3A2, MARCHF7, SYK, FXR1, DGKH, SNAPC3, YWHAQ, SLC25A42, ZNF593, C1orf232, FGFR3, KCNQ5, SH2D4A, ZNF491, NPAS4, PTGER2,
USP9X, RASGEF1B, RHEBL1, PRC1, NFE2, ABCA2, SIPA1L2, HDAC1, MTCL1, METTL21A, CCDC93, MRPL38, IBA57, DNMT3B, CDC42EP4, SCRN2, FLOT2, POGLUT3, PAPOLA, TOP3B, CAMKK1, YTHDF2, GBA1, ERICH5, LDB3,
NPR1, SPR, GCLM, REEP5, NUDT19, NXNL2, PDZD2, IL17D, SUSD6, TMEM132B, TMEM9, TM9SF1, KEAP1, ANKRD36, NKIRAS2, DNAJC7, ARHGAP19, KRT8, DMRTA1, HES5, ARHGEF12, KRTAP2-1, HIGD2B, BBS4, BDKRB2,
RIOK1, CAGE1, TRIP6, APP, FGD3, XRCC2, UBE3C, SCAF8, KRTAP9-2, CDK8, C15orf61, GSTA4, VPS72, SLC31A2, FADS2, PTPRG, MC1R, MAP1LC3B, FBXO31, SRSF9, DYNLL1, RRP9, PARP3, BRMS1L, PELP1,
ZBTB7C, GINS4, FBXO22, HPS6, KMT5C, COXFA4, DPEP2, UBTD1, MMS19, CTNNB1, OGFRL1, UBTF, ITPR2, TSPAN9, POMP, RPL9, LIAS, SRGAP1, CHN1, PHLDA1, AP3S2, FADS1, PHLDA3, MAFG, PTK6,
CBR3, ZNF501, HERC6, CAMTA2, HNRNPA0, ZZEF1, CYB5D2, TTI2, CTSC, LARP1, SPTB, FAT1, STON1-GTF2A1L, STON1, TRIOBP, USF2, MATCAP2, ANLN, RPS27L, PTPN6, GFI1, ZNF862, IDUA, SOX18, BROX,
AIDA, RAB32, PLD1, ING1, CPE, CXCL1, EPHB6, TNC, CCDC110, ENTPD6, ITGB1, LKAAEAR1, CYP1B1, MAD1L1, SMIM13, KRTAP9-9, KRTAP9-3, B3GLCT, WDHD1, SOCS4, MINDY4, GTF2IRD2B, AP3S1, EPHB1, MAK16,
OSBPL9, ATP9A, ANXA11, TNFRSF11B, COLEC10, CORO2B, CRABP2, RNASEH1, ELF2, TIMM21, FBXO15, ATR, ADAMTS5, LRRC8C, TGM2, ILDR1, GCNT2, ATG4D, PCID2, CUL4A, SLC35E2B, RGS9, PIGC, FUCA2, STX16,
PRKAA1, LIMS1, LBX2, GRHL3, CORO2A, FUNDC2, TMEM37, TLR5, ATP23, WDR86, CDC25B, RHOV, RABGAP1L, PRDM10, GNAI2, RBP1, L3MBTL4, KAT2B, KRTAP4-12, ASB1, NAA16, MTRF1, VHL, RPS21, LAMB1,
LRRK2, ACIN1, ANKRD36B, BTBD3, GSTT2B, GSTT2, DDT, TAGLN2, PRKCG, ZNF438, STX7, CDC42EP2, ZDHHC4, SIPA1L1, KRTAP9-8, FBXO17, CADM4, PRICKLE2, EPCAM, UNC5D, SHKBP1, NR1D2, NKIRAS1, DFFB, CEP104,
RASGRP2, MCOLN3, BMPER, AMFR, NPPB, FAIM, MACIR, PEX5L, NREP, ENOSF1, DPH7, ZBTB46, TCEA2, GAS2L1, CAV1, JOSD1, TMEM63B, MRPL14, IFNAR1, TPTEP2-CSNK1E, QPCT, SGSM2, GATAD2A, ZBED4, GPSM2,
ZNF787, ACTR8, NHSL3, KCNB1, SEMA4B, CACNB3, PANK2, GOLPH3, CCNI2, DDIT4, VPS29, RAD9B, TNFRSF14, PITPNM2, KAT6B, TMBIM4, ANKRD18B, ANKAR, UBP1, FUOM, SIRT4, FGD4, DAW1, AKAP19, RASA2,
DDX3X, HPSE, SGK3, MAST4, ZBTB7A, TSC22D4, TMEM229B, PLEKHH1, SELENOM, DGAT2, KRTAP9-4, CC2D2B, SLC16A11, MLF2, SERTAD3, SEMA3C, ARRDC1, ZNF607, ZFP36L2, IRF2BPL, ARHGAP22, PPARGC1B, DAPK2, CSPP1, CDH23,
UST, CRYBG1, TNIP1, LSM2, MYO1D, ITPK1, SLC1A1, HNRNPA2B1, CBX3, DGKE, C17orf67, MAN2C1, RHPN2, KDF1, BLTP1, GATA6, TLN1, TCEANC, CREB3, BHLHE40, CDH7, CASC3, RAB26, PICALM, SNCB,
PPP4R1, EIF4E1B, MPC1, PPP2CA, EDNRB, TGFB2, LOC100129484, LHFPL6, RIMKLA, CLN6, ATXN1L, ZNRD2, PYCR1, HRK, SPEF2, SLIT3, CATSPERE, ANTXR2, ADGRE5, SLC29A2, GATA3, DDX59, TCP11L2, VWCE, SLC25A45,
BLOC1S5, DENND4B, ADARB1, FBXO46, FANK1, ANK2, BARHL1, ARHGAP12, ZNF25, RTL8B, CCNJ, LARP1B, DNAI3, NFE2L2, CCZ1B, SAMD11, FIGNL1, GEMIN4, MAP4K5, ATL1, ME1, LUZP1, BCL2L12, SATB1, MYCBP2,
CYP4V2, SLC3A2, PDLIM7, PELO, ITGA1, ZNF407, RASEF, ZNF620, YPEL5, MBOAT2, GTF2IRD2, ATP11A, GOPC, SET, GCH1, DNAJB1, CMTM8, CD24, C6orf136, STK25, SVIL, BMF, ZNF517, LHB, MINDY2,
C12orf42, TIMP4, MINAR1, GRIK4, GPRC5C, SLC44A2, PPARG, ADAMTS18, TWF2, CFAP43, BAG6, ANXA9, PON3, PLK3, GGH, DNAJC22, IFNLR1, CEBPA, PPM1L, MTUS1, TBPL1, MPZL1, PACS2, MYLIP, BRF1,
ZSCAN22, RGPD8, RGPD5, ART5, IL23A, KRTAP4-5, MRPL34, JADE2, TRIB1, EZH1, TCF25, MCTP1, ARHGAP28, VSTM2A, COQ10A, PSMC4, PRDM11, ADRA1B, NAA38, FA2H, ZDHHC2, PEX16, HYCC1, THRA, GEMIN8,
CCDC3, PLEKHA5, TNFAIP3, CUEDC1, DRC8, SCNM1, METAP1, LYSMD1, PKN2, LIG3, MAP3K2, TTC21B, TMEM200B, MTRNR2L2, RPL26, NODAL, IL12A, GLTPD2, ONECUT1, NABP1, CUX1, ZFP91, PSMD6, PRKCH, PCNT,
C21orf58, FRRS1L, C1orf21, TLCD1, VWA2, TRIM67, SLC25A37, KIF21A, JADE3, NEBL, KANK2, GLIPR2, SRF, RASA4B, ZNF639, EDIL3, DLG3, ACLY, STOX1, ANK1, ASS1, LRP10, LLGL2, MTF2, LBR,
LAMTOR2, GSAP, BRD2, ROM1, FBLIM1, EML3, DISC1, SIRT5, CSTF1, AURKA, TRMT1, TM7SF3, LAD1, TPD52, NAGLU, KCNH1, GNAS, DIPK1A, TUSC1, POLR2J3, DARS1, RASL11A, TSPAN12, BLCAP, BAMBI,
ORAI1, GCHFR, NDRG1, SHD, PWP2, LOC102724159, CSTB, TCAIM, SH3BP2, WDR3, USP33, SAMD4B, GDAP2, PERP, SERPINB9, PSMD9, NSMCE4A, HPD, ARID4A, HSPA5, FEM1B, DRD1, STEAP2, PTCH2, SPATA9,
RHOBTB3, NRG1, BOK, YKT6, VPS37A, TXNDC11, THAP3, SNIP1, HTR3A, CNOT7, VSIG10, MAPK1IP1L, ZNF846, EFCAB14, KGD4, PCGF1, CMKLR1, AP5B1, RXRA, CD55, SSBP2, HTR5A, DNAJB2, LPAR1, TADA3,
MYO1B, EGR3, ARPC4-TTLL3, ARPC4, ARHGAP10, TMEM185B, FBXO4, EVA1B, UCHL5, RO60, ARHGEF35, ATXN1, TUT7, UNC45A, AGL, RCBTB1, PGM1, HACD4, PRMT1, PRKRA, PJVK, RPIA, RETREG1, PPL, VAMP1,
PCDH11Y, CHRM3, DNAJC10, EMID1, SALL4, KCNH8, BANK1, ACCS, USP2, SNUPN, BFSP1, SH3GLB1, ARL4A, PLEC, LTV1, BATF3, SIX2, PRSS12, RARA, ATP6V0A4, HNF4G, SERPINE2, PAIP1, EIF4H, SCD,
PPP3CB, MAX, MDM4, GSTP1, FBXO48, DAP, APLF, TUBB6, DENND5A, SUCLG2, PAM, NEFM, METTL23, JMJD6, GSN, P4HB, SIAH2, FHOD3, NELFA, FOXO3B, TMEM35B, SLC18B1, FLT3LG, SEC62, PTK2,
RASA4, PALM2AKAP2, MLEC, MIOS, SDHD, HEYL, GFRA3, LTK, POU3F1, PKP4, TTC38, AFG3L2, KCNS3, TRIM2, THAP4, SFRP2, CARM1, ATG4B, ST6GALNAC2, TEAD3, JAM2, TGFBRAP1, POLA1, KRTAP4-2, DPYSL4,
CCNG1, PTPDC1, CDC7, LSM14B, CTHRC1, CDC42EP3, PPP1R18, ATP1A1, SEPTIN9, DBN1, GYG1, FERMT1, TSHZ3, KLHL18, KIF9, ITPR3, FPGS, WHRN, SMYD2, PRKCQ, PLEKHH3, STK32A, MMACHC, CCDC163, SLC12A4,
FAM20C, CDC73, PIAS4, CASP7, SMPD4, RPS6KA2, MZT2B, GGACT, PLS1, AVPI1, ZNF641, COL21A1, UCP2, RGS10, GNPDA1, ZNF555, MAP3K12, LMO7, ITM2B, CSGALNACT1, INAVA, UBTD2, IL27RA, CAVIN3, SLC16A1,
VAX1, ARIH1, ACE, PLPP2, NRP2, RHBDD1, LIG4, IRS1, ABHD13, YARS1, S100PBP, HMGA2, ARHGEF3, MICAL1, FNDC11, LPP, DNASE2, CDKN2D, SYNJ1, SDC2, NMRK2, ACTB, TP53I11, RAD51D, JUND,
CRISPLD2, SGTB, PRRC2B, NLN, GPC1, TOB2, TMEM242, RNASEH2B, GALNT8, TEDC1, PLEKHG5, NIPAL4, MCCD1, F2RL1, USP10, FBXL7, ZBED10P, HEBP2, ATP2A3, TXNL4A, SP7, RBFA, IL15, TSLIG3C, CAMTA1,
RAB10, ANO5, TMEM187, HCFC1, DLG5, PNPLA2, JAK1, THEM4, MDK, LCOR, IL17C, FAN1, DHCR7, CPVL, PHF19, COMMD2, ZNF316, UBR5, WHR1, FGF11, DXO, PRR5-ARHGAP8, PRR5, NAALAD2, BCL7B,
ZBTB12, CENPM, ARHGEF10, OCEL1, FAM110A, LGR6, DSC3, ATP6V0E2, MFGE8, PGGT1B, APOBEC3F, RNF44, GUK1, DNAJC9, TRAPPC9, PLCD3, CORO1C, ACBD4, WRAP73, RNF207, CEBPG, PDE4A, CBX1, PNPLA3, ZNF121,
LAMC2, FAM131C, ZNF395, CDC50B, ECHDC2, FRMD4B, ASTN2, MTMR14, MPND, SNX3, SLC35E4, HOXB6, G0S2, BRSK2, PLPBP, LDLRAD4, TOR4A, SDK2, GSTK1, ZCCHC3, CNN3, BMP7, ADCK2, UBQLN4, SLC41A3,
RGP1, GBA2, WWP2, SOCS2, HECW2, IQSEC3, GINS3, TMSB10, LONRF1, NAB1, LMNB1, PUSL1, LSR, KRTAP4-1, ACAP3, WDR93, PEX11A, CNIH3, RFX4, NR4A1, CCDC92, ZNF141, LRRC8B, ARHGEF5, TRIM33,
CBX4, SNX10, NFILZ, SYNDIG1, POLR3G, MBLAC2, TGIF1, FOXP1, SFXN2, CEP126, ARL3, SAMD13, PDE1B, TSPAN18, EP300, RARB, MICU2, VWA5B2, HMG20B, GNA13, ZNF829, ZNF568, SPRY2, NAGK, DSE,
SCN1B, IL17F, DOC2B, SLC16A2, IL6ST, RANGRF, INTS1, HSPA12A, DHRS3, RBM47, WWOX, PYGB, ORAI3, NPTXR, KAZN, TXN, TMLHE, TFPI2, SPRY3, CDHR3, NDE1, MARF1, ETNK2, ZBTB9, WNT7A
